# SKF 81297

Organism: Homo sapiens
Source: DSigDB
Evidence: ChEMBL activity

Targets (2):
- EHMT2 (euchromatic histone lysine methyltransferase 2): Potency 10621.3 nM
- DRD1 (dopamine receptor D1): Potency 63.1 nM
